# Human papillomavirus type 69 E6

Organism: Homo sapiens
Source: Enrichr library Virus-Host PPI P-HIPSTer 2020
Set type: human proteins that interact, or are predicted to interact, with a virus or viral protein
Resource: http://phipster.org/

Genes (13):
- GRB2 (growth factor receptor bound protein 2)
- YWHAQ (tyrosine 3-monooxygenase/tryptophan 5-monooxygenase activation protein theta)
- STAT1 (signal transducer and activator of transcription 1)
- YWHAG (tyrosine 3-monooxygenase/tryptophan 5-monooxygenase activation protein gamma)
- STAT3 (signal transducer and activator of transcription 3)
- SRC (SRC proto-oncogene, non-receptor tyrosine kinase)
- YWHAZ (tyrosine 3-monooxygenase/tryptophan 5-monooxygenase activation protein zeta)
- BAG3 (BAG cochaperone 3)
- ESR1 (estrogen receptor 1)
- SFN (stratifin)
- YWHAE (tyrosine 3-monooxygenase/tryptophan 5-monooxygenase activation protein epsilon)
- YWHAB (tyrosine 3-monooxygenase/tryptophan 5-monooxygenase activation protein beta)
- YWHAH (tyrosine 3-monooxygenase/tryptophan 5-monooxygenase activation protein eta)
